hsa-miR-3605-5p
Homo sapiens, DIANA-TarBase v9

Targets supported by HITS-CLIP (289):
USP14, PTBP2, PCDHGA3, SRRM2, PCDHGA12, GTF2A2, KAT7, RCOR3, CTNNB1, ITPR3, BLTP2, ABHD16A, GNAQ, CHD9, YWHAE, CHD4, KIF2A, PCDHGC4, ARF4, SRPRA, TMEM178B, TMCC1, ANO10, IDH2, PCDHGA8,
ENSG00000257411, VPS18, PCBP2, CELSR2, AMPD2, MSH2, KDM1A, ABI2, DSTN, UBAP2L, UBE2T, PSMC3, LARP1, PRRC2C, CAPN1, ABCG1, KAT6A, UBQLN1, SRD5A1, TRPC3, NMT1, KMT5B, ATP6V1H, AGAP2, NUP160,
SRPK2, DYM, DZIP3, PCDHGB2, TXLNG, CDKL5, BRSK1, PCDHGA5, MAML1, KANK1, LTA4H, GPR45, TACC2, PLXNA4, COX10, LNPEP, NCKAP5, ANKIB1, SLC35A5, GOLGA7, BLM, SPOP, SPRYD4, KRIT1, HDLBP,
EIF4A2, TLE4, KIF3C, DDR1, BAZ1A, PCDHGA1, UBR3, UNC80, PCDHGB5, KIF5A, MYO5A, COG5, ATP6V1C1, FNDC4, CTTNBP2, UBA1, ADIPOR1, SECISBP2L, RUNX1T1, LARP4, CASK, SLC2A1, NPTN, DGCR2, VEZF1,
DIDO1, ZNF595, PCDHGB6, MAGED2, NCAM1, SELENON, KHDC4, POLR2B, RNF31, PABPC1, ARF1, PCDHGA2, LRRC7, ZNF778, WDR7, TUBB2A, PCDHGA4, ATF7IP, DPYSL5, IARS2, ACACA, TRIO, PMS1, TMEM35A, SYT7,
PLXNC1, KAT14, DMXL2, SMIM10L1, BCKDHA, AP2S1, TNRC6B, NEDD4L, SORBS2, MAP1B, SEC23IP, PCDHGB1, PCGF2, SLC7A8, MSL1, POU3F3, C5orf15, KCNB2, CORO1C, TMEM117, MRPS30, ASXL3, CCT2, PKP4, PA2G4,
GTF2B, ZNFX1, PIK3C3, PXK, RAB30, SLC44A1, ASXL1, GOLGA4, HEATR5B, CAPRIN1, DNER, PCDHGC3, SEC31A, SLC17A5, PHF6, MAPK1IP1L, TEAD1, CCND2, ARIH1, PI4KA, ATN1, EFNB2, CASP2, TXNIP, NIPBL,
YLPM1, PCDHGC5, PCF11, PTPN13, EPRS1, HADHA, SLC20A1, OXA1L, PCDHGA7, RAB11B, EIF3A, FNBP1L, PCDHGA9, NRDC, MT-CYB, MEX3A, ACTR1A, SMU1, ROGDI, ACTB, BSG, IREB2, MAPKBP1, NRXN1, DCX,
HUWE1, WDR19, MSL2, MED14, EOMES, CCSER2, KDM3B, PNN, S100A6, PIK3R4, PCDHGA6, ONECUT2, DCN, STK35, AMIGO1, CHRM3, FAM76A, NPTX1, CERS2, DEDD, FLNA, MMAA, PCDHGB7, DOCK4, B4GALT2,
WASHC5, GAP43, TCF4, ICE1, MIA2, JAK1, GABPB1, MARCHF6, KLHL1, PCDHGB3, TUBA1B, STAG1, ZFAND6, TACC1, CEL, ZNF451, GPRASP2, UTRN, CALR, ARLN, KL, CHL1, PCDHGA10, PCDHGB4, PCDHGA11,
RGS17, AP2A1, CTR9, NCKAP1, RNF157, VPS13D, MAP2, ZNF343, USP47, RNF24, WIPI2, EIF4G2, PAFAH1B1, GRID2IP, HECTD1, ZFHX4, NRXN3, FBXO32, ENSG00000285238, DISP1, SKIL, FOXJ3, MYO10, NCOA6, NEO1,
ARMH3, SLC6A8, LRRC49, ABL2, PGK1, PRRC2B, CCNT2, MAP7, GATAD2B, ENSG00000259529, PDGFC, ARFGAP3, WNK3, RBBP7
